Organism: Homo sapiens
Source: Orphanet rare diseases and associated genes

Associated genes (1):
- DNAJB6 (DnaJ heat shock protein family (Hsp40) member B6): disease-causing germline mutation(s), PMID:22366786 PMID:22334415

Disease: DNAJB6-related limb-girdle muscular dystrophy D1
A subtype of autosomal dominant limb-girdle muscular dystrophy characterized by an adult-onset of slowly progressive, proximal pelvic girdle weakness, with none, or only minimal, shoulder girdle involvement, and absence of cardiac and respiratory symptoms. Mild to moderate elevated creatine kinase serum levels and gait abnormalities are frequently observed.
Identifier: ORPHA:34516
Parent terms: is a Autosomal dominant limb-girdle muscular dystrophy
